RSC-type complex
Homo sapiens, Gene Ontology annotations

A SWI/SNF-type complex that contains a bromodomain containing-protein, such as yeast Rsc1 or Rsc4 or mammalian PB1/BAF180. The RSC complex is generally recruited to RNA polymerase III promoters and is specifically recruited to RNA polymerase II promoters by transcriptional activators and repressors; it is also involved in non-homologous end joining.

Identifier: GO:0016586
Synonyms: PBAF complex; Polybromo- and BAF containing complex; SWI/SNF complex B
Parent terms: is a SWI/SNF superfamily-type complex
Aspect: cellular component
Evidence codes: IBA biological aspect of ancestor; IEA electronic annotation; NAS non-traceable author statement

Genes annotated directly (14):
- ACTB (actin beta): part of, NAS PMID:8804307
- ACTL6A (actin like 6A): part of, NAS PMID:8804307
- ACTL6B (actin like 6B): part of, NAS PMID:8804307
- ARID2 (AT-rich interaction domain 2): part of, NAS PMID:8804307
- BRD7 (bromodomain containing 7): part of, NAS PMID:8804307
- PBRM1 (polybromo 1): part of, NAS PMID:8804307; IEA; IBA
- PHF10 (PHD finger protein 10): part of, NAS PMID:8804307
- SMARCA4 (SWI/SNF related BAF chromatin remodeling complex subunit ATPase 4): part of, NAS PMID:8804307
- SMARCB1 (SWI/SNF related BAF chromatin remodeling complex subunit B1): part of, NAS PMID:8804307
- SMARCC1 (SWI/SNF related BAF chromatin remodeling complex subunit C1): part of, NAS PMID:8804307
- SMARCC2 (SWI/SNF related BAF chromatin remodeling complex subunit C2): part of, NAS PMID:8804307
- SMARCD1 (SWI/SNF related BAF chromatin remodeling complex subunit D1): part of, NAS PMID:8804307
- SMARCD2 (SWI/SNF related BAF chromatin remodeling complex subunit D2): part of, NAS PMID:8804307
- SMARCE1 (SWI/SNF related BAF chromatin remodeling complex subunit E1): part of, NAS PMID:8804307
